Organism: Xenopus tropicalis
Source: Gene Ontology annotations
Aspect: biological process
Evidence codes: IEA electronic annotation

Genes annotated directly (2):
- uxs1 (UDP-glucuronate decarboxylase 1): acts upstream of or within, IEA
- xylb (xylulokinase homolog (H. influenzae)): acts upstream of or within, IEA

Further genes annotated to more specific terms (1):
dhdhl

GO term: D-xylose metabolic process
The chemical reactions and pathways involving D-xylose, a naturally occurring plant polysaccharide.
Identifier: GO:0042732
Synonyms: D-xylose metabolism
Parent terms: is a pentose metabolic process
Child terms with annotated genes: D-xylose catabolic process (1)
